# cardiac muscle myosin thick filament assembly (GO:0071690)

Organism: Danio rerio
Source: FishEnrichr library GO Biological Process GeneRIF
Set type: genes linked to the term through PubMed papers that mention both

Genes (11):
mef2aa mef2ab mef2b mef2ca mef2cb mef2d mylpfa naca smyd1b ttn.2 unc45b
